# positive regulation of mRNA metabolic process

Organism: Canis lupus familiaris
Source: Gene Ontology annotations
Aspect: biological process
Evidence codes: IEA electronic annotation

Any process that activates or increases the frequency, rate or extent of mRNA metabolic process.

Genes annotated directly (1):
- UPF1 (UPF1 RNA helicase and ATPase): involved in, IEA

Further genes annotated to more specific terms (71):
PNLDC1 ALKBH5 TUT7 KHNYN DCP1B NOCT TNRC6C A0A8I3PDC8 DCP1A DCP2 PAN3 AGO2 NANOS1 PRDX6 PATL2 NUP98 DCPS TUT4 RC3H1 SAMD4B DHX36 NANOS3 PLEKHN1 TNRC6B HELZ
TRIM71 NCBP1 ZC3H12D ZFP36L1 NANOS2 RPS6KB1 PIWIL2 ZFP36 CNOT9 EIF4ENIF1 CNOT6 SAMD4A PAN2 NYNRIN METTL14 TNRC6A DAZAP1 TUT1 PARN RC3H2 LSM1 THRAP3 CELF3 DND1 LOC119865722
ZC3HAV1 RIDA YTHDF3 METTL16 CNOT3 ZFP36L2 CPEB3 CNOT1 POLR2G TOB1 QKI YTHDF2 SF3B4 PDE12 CNOT7 PATL1 ZC3H12A PNPT1 TTC5 CNOT4 DIS3L2

Identifier: GO:1903313
Synonyms: positive regulation of mRNA metabolism; up regulation of mRNA metabolic process; up regulation of mRNA metabolism; up-regulation of mRNA metabolic process; up-regulation of mRNA metabolism; upregulation of mRNA metabolic process
Parent terms: is a positive regulation of RNA metabolic process; is a regulation of mRNA metabolic process
Regulates: positively regulates mRNA metabolic process
Child terms with annotated genes: positive regulation of mRNA processing (9); positive regulation of mRNA catabolic process (64)
